Organism: Danio rerio
Source: Gene Ontology annotations
Aspect: cellular component
Evidence codes: IBA biological aspect of ancestor

Genes annotated directly (1):
- gemin7 (gem nuclear organelle associated protein 7): part of, IBA

Further genes annotated to more specific terms (29):
tssc4, gemin2, sart3, si:dkeyp-104f11.2, snrpd2, sf3b1, snrnp200, snrpe, sf3b4, lsm3, snrpg, gemin6, lsm8, luc7l, cfap410, snrpb2, prpf31, prpf18, snrpa1, prpf8, snrpc, rbmx2, prpf6, prpf39, smn1,
si:ch211-114c17.1, lsm6, sf3b3, lsm7

GO term: Sm-like protein family complex
A protein complex containing members of the Like-Sm family of proteins, which includes both the Sm proteins and the Lsm proteins, and which generally form hexameric or heptameric ring structures which bind to RNA. While some of these ring complexes may form independently of RNA, many only form in association with their target RNA. In addition to Lsm-family proteins, many of these complexes contain additional protein members. Members of this family of complexes include the snRNPs which comprise the majority of the spliceosome. Others are involved in the 5' to 3' degradation pathways of mRNAs in the cytoplasm and of unspliced transcripts in the nucleus, as well as other diverse roles.
Identifier: GO:0120114
Parent terms: is a protein-containing complex
Child terms with annotated genes: small nuclear ribonucleoprotein complex (26); SMN complex (3); pICln-Sm protein complex (1); SMN-Sm protein complex (6); Lsm1-7-Pat1 complex (2)
